Organism: Rattus norvegicus
Source: Gene Ontology annotations
Aspect: biological process
Evidence codes: IBA biological aspect of ancestor; IDA direct assay; IEA electronic annotation; IEP expression pattern; IMP mutant phenotype; ISO sequence orthology; ISS sequence or structural similarity; TAS traceable author statement

Genes annotated directly (249):
- Abat: involved in, IMP PMID:10727784
- Abcb1a: involved in, IEP PMID:19323616
- Abcb1b: involved in, IEP PMID:19323616
- Ace: involved in, IEP PMID:14527966
- Ackr5: involved in, IEP PMID:12622928
- Acot2: involved in, IDA PMID:15292030
- Acsl6: involved in, IEP PMID:15942958
- Actn4: involved in, IEP PMID:15942958
- Acvrl1: involved in, IEP PMID:17515860
- Ada: involved in, IMP PMID:20735412; ISO
- Adipoq: involved in, IEP PMID:16785610
- Adm: involved in, IEP PMID:17251392
- Adora1: involved in, IMP PMID:16690710
- Adrb2: involved in, IEP PMID:21562317
- Adsl: involved in, IEP PMID:8887278
- Ago2: involved in, IEP PMID:21969601
- Agtr1b: involved in, IEP PMID:11115779
- Agtrap: involved in, IEP PMID:17033689
- Ahcy: involved in, IEP PMID:10646513
- Akt2: involved in, IEP PMID:29676955
- Alad: involved in, IEP PMID:3697363
- Alas1: involved in, IEP PMID:9849899
- Alas2: involved in, IEP PMID:17095594; ISS; ISO
- Aldh3a1: involved in, IDA PMID:11306047
- Aldoa: involved in, IEP PMID:16930621
- Aldoc: involved in, IEP PMID:17053973
- Alkbh5: involved in, ISS; IEA; ISO
- Angpt1: involved in, IEP PMID:11129953
- Angpt2: involved in, IEP PMID:17943991
- Angptl4: involved in, IEP PMID:17033689
- Apaf1: involved in, IEP PMID:18325779
- Apold1: involved in, IEP PMID:15102925
- Arg2: involved in, IEP PMID:20039818
- Arnt: acts upstream of or within, ISO | involved in, IEP PMID:10873592; IEA; ISO
- Arnt2: involved in, IEP PMID:10873592; IEA; ISO
- Atm: involved in, IDA PMID:16651613
- Atp1b1 (ATPase Na+/K+ transporting subunit beta 1): involved in, IDA PMID:12573531
- Bad: involved in, IEP PMID:16005992
- Bax: involved in, IEP PMID:24089674
- Bcl2: involved in, IEP PMID:16445580; IEP PMID:24089674
- Bcl2l1: involved in, IEP PMID:17272823
- Bdnf: involved in, IEP PMID:14699417
- Becn1: involved in, IEP PMID:22449108
- Birc2: involved in, IDA PMID:12023884
- Bnip3: involved in, IDA PMID:14972662
- Ca9: involved in, IEP PMID:18071747
- Camk2d: involved in, IMP PMID:11925434
- Camk2g: involved in, IDA PMID:11925434
- Capn2: involved in, IEP PMID:15979593
- Casp1: acts upstream of or within, ISO | involved in, IDA PMID:12829320
- Casp3: involved in, IEP PMID:18466900; IEP PMID:24089674
- Casp9: involved in, IEP PMID:24089674
- Cat (catalase): involved in, IMP PMID:18270324
- Cav3: involved in, IEP PMID:29438664
- Ccl2: involved in, IEP PMID:19278353
- Ccr2: involved in, IEP PMID:18446360
- Cd24: involved in, ISS; ISO; ISS PMID:15174142
- Cd38: involved in, IDA PMID:12111041
- Cdkn1b: involved in, IEP PMID:15799773
- Cflar: involved in, IEP PMID:23926673
- Chat: involved in, IEP PMID:17218023
- Chrnb2: acts upstream of or within, ISO | involved in, ISO
- Cpt1a: involved in, IEP PMID:33310031
- Creb1: involved in, IEP PMID:24084215
- Crhr1: involved in, IMP PMID:16099461
- Crp: involved in, IEP PMID:21158023
- Csf1r: involved in, IEP PMID:32522286; IEP PMID:33101590
- Cst3: involved in, IEP PMID:8590041
- Cx3cl1: involved in, IEP PMID:18630689
- Cxcl12: involved in, IEP PMID:17581219
- Cyba: involved in, IEP PMID:22372715
- Cygb: involved in, IEP PMID:14660570
- Cyp1a1: involved in, IEP PMID:11589108
- Ddit4: acts upstream of or within, ISO | involved in, IDA PMID:11884613; IBA; IEA; ISO
- Dio3: involved in, IEP PMID:18259611
- Dnmt3b: involved in, IEP PMID:23529784
- Drd2: involved in, IMP PMID:15681393
- Dspp: involved in, IEP PMID:24661255
- Ece1 (endothelin converting enzyme 1): involved in, IDA PMID:11813889
- Edn1 (endothelin 1): acts upstream of or within, ISO | involved in, IEP PMID:12060564
- Egln1: involved in, IDA PMID:12876291; ISO
- Ep300: involved in, IEP PMID:16000154; IEP PMID:19103185; ISO
- Epas1 (endothelial PAS domain protein 1): acts upstream of or within, ISO | involved in, IDA PMID:12675925; IEA
- Epo: acts upstream of or within, ISO | involved in, TAS PMID:12121863; IEP PMID:19497871
- Epor: involved in, IEP PMID:21624288
- Ercc2: involved in, IEP PMID:9763211
- Ercc3: involved in, IEP PMID:9763211
- Ets1: involved in, IEP PMID:15579511
- F7: involved in, IEP PMID:9155722
- Fas (Fas cell surface death receptor): involved in, IEP PMID:16870148
- Flt1: acts upstream of or within, ISO | involved in, IDA PMID:12062723; IEP PMID:20026766; IEA
- Fosl2: acts upstream of or within, ISO | involved in, IMP PMID:15892448
- Fundc1: acts upstream of or within, ISO | involved in, ISS; IEA; ISO
- Ghrh: involved in, IEP PMID:21180161
- Gria1 (glutamate ionotropic receptor AMPA type subunit 1): involved in, IEP PMID:29112674
- Grin1: involved in, IEP PMID:18927268
- Grin2b: involved in, IDA PMID:17270176
- Hif1a: acts upstream of or within, ISO | involved in, IDA PMID:12388599; IDA PMID:12675925; ISS; IEA; 1 more
- Hk1: involved in, IEP PMID:29676955
- Hk2: involved in, IEP PMID:29676955
- Hmbs: involved in, IEP PMID:3697363
- Hmox1: involved in, IMP PMID:12114196; IEP PMID:14970910
- Hp (haptoglobin): involved in, IEP PMID:3094379
- Hsd11b2: involved in, IEP PMID:19470702
- Hspd1 (heat shock protein family D (Hsp60) member 1): involved in, IEP PMID:17439344
- Hspg2: involved in, IEP PMID:17437047
- Hyou1: involved in, IDA PMID:8617779
- Icam1: involved in, IEP PMID:19823174
- Igf1: involved in, IEP PMID:19766709
- Igfbp3: involved in, IEP PMID:22805023
- Il18: involved in, IMP PMID:12122053
- Il1a: involved in, IEP PMID:15197744
- Il1b: involved in, IEP PMID:19342292
- Il6: involved in, IEP PMID:38602915
- Insr: involved in, IEP PMID:25352008
- Itga2: involved in, IEP PMID:16284587
- Jag2: involved in, IEP PMID:18344904
- Kcna5: involved in, IEP PMID:15151918
- Kcnma1: acts upstream of or within, ISO | involved in, IDA PMID:15528406; IEA; ISO
- Kcnn4: involved in, IEP PMID:28679649
- Kdm3a (lysine demethylase 3A): involved in, IEP PMID:18538129
- Kdm6a: involved in, IEP PMID:33075501
- Kdr: involved in, IMP PMID:15780476
- Lct: involved in, IDA PMID:12773704
- Ldha: involved in, IEP PMID:12678657
- Ldlr: involved in, IEP PMID:18703410
- Lep: involved in, IEP PMID:15284063
- Lepr: involved in, IEP PMID:15284063
- Limd1: involved in, ISS; IEA; ISO
- Lipc (lipase C, hepatic type): involved in, IEP PMID:15271879
- Lonp1: involved in, IEP PMID:12082077; IEA; ISO
- Lta: involved in, IEP PMID:15197744
- Map3k7: involved in, IEP PMID:22388934
- Mir107 (microRNA 107): involved in, IEP PMID:29262398
- Mir21: involved in, IEP PMID:31959353
- Mir210: involved in, IMP PMID:24089674; IEP PMID:26875527
- Mlh1: involved in, IEP PMID:15942958
- Mmp12: involved in, IEP PMID:27807143
- Mmp13: involved in, IEP PMID:16965566
- Mmp14: involved in, IEP PMID:16980344
- Mmp2 (matrix metallopeptidase 2): acts upstream of or within, ISO | involved in, IDA PMID:16980344; IBA
- Mmp3: involved in, IEP PMID:15099024
- Mmp9 (matrix metallopeptidase 9): involved in, IEP PMID:17289933
- mt-Co1: involved in, IEP PMID:33310031
- mt-Co2: involved in, IEP PMID:33310031
- mt-Cytb: involved in, IEP PMID:8333494
- mt-Nd1: involved in, IEP PMID:33310031
- mt-Nd2: involved in, IEP PMID:33310031
- mt-Nd4: involved in, IEP PMID:16257962
- mt-Nd5: involved in, IEP PMID:16257962
- Mt3: involved in, ISS; IEA; ISO
- Mthfr: involved in, IEP PMID:15845641
- Muc1: involved in, IEP PMID:19549898
- Myb: involved in, IEP PMID:10074303
- Nat2: involved in, IEP PMID:24557547
- Nf1: acts upstream of or within, ISO | involved in, ISS
- Ngb: involved in, IEP PMID:16750520; IBA
- Nol3: acts upstream of or within, ISO | involved in, IEP PMID:12753927
- Nos1: involved in, IEP PMID:16276418; IEP PMID:17442632; ISO
- Nos3: involved in, IEP PMID:17947499
- Nox4 (NADPH oxidase 4): involved in, IEP PMID:20185631
- Nppa: involved in, IEP PMID:2136863
- Nppb: involved in, IEP PMID:17822384
- Nppc: involved in, IEP PMID:16677483
- Nrf1: involved in, IEP PMID:18078825; IEP PMID:33310031
- Pak1: involved in, IDA PMID:9367856
- Pam: involved in, IEP PMID:18818385
- Pde5a: involved in, IEP PMID:12466227
- Pdgfa: involved in, IEP PMID:8447423
- Pdgfb (platelet derived growth factor subunit B): involved in, IEP PMID:8447423
- Pdia3: involved in, IEP PMID:23315792
- Pdlim1: involved in, IEP PMID:8522188
- Penk: involved in, IEP PMID:22200548
- Pgf: involved in, IEP PMID:17240241; IBA
- Pklr (pyruvate kinase L/R): involved in, IEP PMID:11356723
- Pkm: involved in, IEP PMID:3696161
- Pld2: involved in, IDA PMID:11095536
- Plod1: involved in, IEP PMID:14622280; ISO
- Plod2: involved in, IEP PMID:14622280; ISO
- Pml: acts upstream of or within, ISO | involved in, IEA; ISO
- Pnmt (phenylethanolamine-N-methyltransferase): involved in, IEP PMID:21046459
- Postn: involved in, IEP PMID:15121739
- Ppara: involved in, IDA PMID:15292030; IEP PMID:33310031
- Ppargc1a: involved in, IEP PMID:20875806; IEP PMID:33310031
- Prkcd: involved in, IEP PMID:16936002
- Prkcq: involved in, IEP PMID:15994856
- Psen2: involved in, IEP PMID:12468103
- Ptgis (prostaglandin I2 synthase): involved in, IEP PMID:12062720; IMP PMID:16094316
- Ptk2b: involved in, IEP PMID:11781137
- Pygm: involved in, IDA PMID:14674711
- Rad21: involved in, IEP PMID:33741460
- Raf1: involved in, IDA PMID:8603510
- Ramp2: involved in, IEP PMID:17251392
- Reg1a: involved in, IEP PMID:24055447
- Rhoa: involved in, IEP PMID:16205723
- Ryr1: involved in, IEP PMID:24692174; ISO
- Ryr2: involved in, IEP PMID:22962011; IEA; ISO
- Ryr3: involved in, IEP PMID:24692174
- Scfd1: involved in, IEP PMID:9195952
- Scnn1a: involved in, IEP PMID:24093724
- Scnn1b: involved in, IEP PMID:12372821; IEP PMID:24093724
- Scnn1g: involved in, IEP PMID:12372821; IEP PMID:24093724
- Sdc2 (syndecan 2): involved in, IEP PMID:18803305
- Serpina1: involved in, IEP PMID:12121987
- Sftpa1: involved in, IEP PMID:14756961
- Sftpb: involved in, IEP PMID:14756961
- Shc1: involved in, IEP PMID:16439820
- Shh: involved in, IEP PMID:18228117
- Slc11a2: involved in, IEP PMID:21325818; ISO
- Slc2a1: involved in, IEP PMID:29676955
- Slc6a4: involved in, IEP PMID:11259539
- Slc8a1: involved in, IDA PMID:17267548
- Smad9: involved in, IEP PMID:17515860
- Socs3: involved in, IEP PMID:16125475
- Sod2: involved in, IEP PMID:16911942
- Sox4: involved in, IDA PMID:12011571
- Stat3: involved in, IEP PMID:38602915
- Stat5b: involved in, IEP PMID:16730240
- Tek: involved in, IDA PMID:11504684
- Tf (transferrin): involved in, IEP PMID:16479386
- Tfam: involved in, IEP PMID:33310031
- Tfrc: involved in, IEP PMID:17091493
- Tgfb1: involved in, IEP PMID:17213961
- Tgfb3 (transforming growth factor, beta 3): involved in, IEP PMID:14697406; ISS; ISO
- Tgfbr1: involved in, IEP PMID:18760335
- Tgfbr2 (transforming growth factor, beta receptor 2): involved in, TAS PMID:12183510; IEP PMID:18760335
- Tgfbr3: involved in, IEP PMID:12183510
- Th: involved in, IDA PMID:12692140; IEP PMID:21075155; ISO
- Tlr2: involved in, IEP PMID:15535030
- Tlr4 (toll-like receptor 4): involved in, IEP PMID:15535030
- Tnf: involved in, IEP PMID:15197744
- Tnfrsf1a: involved in, IEP PMID:21404274
- Trh: involved in, IEP PMID:15726019
- Trpv4: involved in, IEP PMID:22962011
- Txn2: involved in, IEP PMID:15468176
- Ubd: involved in, IEP PMID:29438664
- Ube2b (ubiquitin-conjugating enzyme E2B): involved in, IEP PMID:16483544
- Ucp2: involved in, IEP PMID:17704287; IEA; ISO
- Ucp3: involved in, IDA PMID:15292030; IEP PMID:19082433
- Uts2 (urotensin 2): involved in, IEP PMID:16677483
- Vcam1: involved in, IEP PMID:19465514
- Vegfa (vascular endothelial growth factor A): involved in, IDA PMID:12881220; IBA; ISO
- Vegfb: involved in, IBA
- Vegfc: involved in, IBA
- Vegfd: involved in, IEP PMID:17289933; IBA
- Vhl: involved in, IMP PMID:11912140
- Vldlr: involved in, IEP PMID:15942958
- Xrcc1 (X-ray repair cross complementing 1): involved in, IEP PMID:9763211
- Zfp354a: involved in, IEP PMID:15942958

Genes annotated directly: acts upstream of or within, ISO (33):
Slc2a8, P2rx3, Ednra, Higd1c, Abcg2, P2rx2, Mb, Comt, Hif3a, Sod3, Cryaa, Nr4a2, Tsc2, Nos2, Tacc3, Kcnj8, Prkcb, Wdr83, Mecp2, Fzd4, Lif, Cav1, Cryab, Bmp2, Ager,
Plat, Nfatc3, Scap, Il3, Ndp, Kcnj11, Plau, Abcc9

Genes annotated directly: involved in, ISO (20):
Ciao3, Prmt2, Adam17, Chrna4, Plekhn1, Pin1, Usf1, Itpr1, Itpr2, Hmox2, Myocd, Cxcr4, Chrna7, Ang, Tm9sf4, Dpp4, Mir223, Eng, Egln2, Cited2

Genes annotated directly: involved in, IEA; ISO (10):
Ajuba, Ascl2, Cbfa2t3, Cldn3, Coxfa4l2, Hsp90b1, Smad3, Smad4, Srf, Wtip

Genes annotated directly: involved in, ISS; ISO (4):
Egr1 Tgfb2 Rest Loxl2

Shown not to apply (1):
- Prkcb : acts upstream of or within, ISO

Further genes annotated to more specific terms (187):
AABR07054614.1 Acaa2 Adam15 Adam8 Ado Aifm1 Ak4 Akt1 Angpt4 Ankrd1 Aqp1 Aqp3 Asl Atf2 Atf4 Atp5pb Atp7a B3gat1 Bbc3 Bdkrb2 Bnip3l Brip1 Ca3 Cacnb3 Casr
Cbl Cbs Ccn1 Ccna2 Ccnb1 Ccnd1 Clca1 Cox4i2 Cpeb1 Cpeb2 Cr1l Cybb Cysltr1 Cysltr2 Ddr2 Dicer1 Dll4 Dnm1l Dnmt3a Drd1 E2f1 Egln3 Eif4ebp1 Eln Endog
Eno1 Ero1a Fabp1 Fam162a Fgfr2 Fis1 Fmn2 Fndc1 Fos Fxn Gad1 Gad2 Gata6 Gnb1 Gngt1 Higd1a Hnf4a Hp1bp3 Hsf1 Hsp90aa1 Il7 Inhba Irak1 Ireb2 Jun
Junb Jund Kcnd2 Kcnk2 Kcnk3 Kcnmb1 Lcn2 Lmna Mdm2 Mdm4 Meg3 Mfn1 Mfn2 Mgarp Mief1 Mif Mir106a Mir106b Mir140 Mir143 Mir146a Mir147 Mir17 Mir199a2 Mir20a
Mir214 Mir222 Mir320a Mir34a Mir448 Mpl Mst1 Mstn Mtor Myc Nampt Ndrg1 Nfe2l2 Nkx3-1 Nog Nono Nop53 Notch1 Npepps Npm1 Opa1 Oprd1 P4hb Palld Park7
Pck1 Pcmt1 Pdk1 Pdk3 Pgk1 Phb2 Pink1 Pmaip1 Ppard Pparg Ppp1r15a Prkaa1 Prkce Prl Pten Ptgs2 Ptn Ptpn1 Ptprd Rgcc Rnf146 Robo1 Rora Rtn4 S100b
Scn2a Sdhd Serpine1 Sfrp1 Sirt1 Sirt2 Sirt4 Slc1a1 Slc1a2 Slc29a1 Slc2a4 Slc8a3 Slc9a1 Slit2 Sox2 Src Stc1 Stc2 Stub1 Sumo1 Suv39h1 Suv39h2 Tbl2 Terc Tert
Tigar Timp3 Tp53 Trem2 Trpc1 Trpc6 Twist1 Ubqln1 Ucn2 Ucn3 Vasn Zfp36l1

GO term: response to hypoxia
Any process that results in a change in state or activity of a cell or an organism (in terms of movement, secretion, enzyme production, gene expression, etc.) as a result of a stimulus indicating lowered oxygen tension. Hypoxia, defined as a decline in O2 levels below normoxic levels of 20.8 - 20.95%, results in metabolic adaptation at both the cellular and organismal level.
Identifier: GO:0001666
Synonyms: response to hypoxic stress; response to lowered oxygen tension
Parent terms: is a response to stress; is a response to decreased oxygen levels
Child terms with annotated genes: detection of hypoxia (2); cellular response to hypoxia (227); response to hypobaric hypoxia (10)
